Saccharolobus shibatae B12: curated Gene Ontology annotations
Source: UniProt-GOA
Evidence codes: EXP inferred from experiment; IDA direct assay; IPI physical interaction; ISS sequence or structural similarity

DNA topoisomerase type II (double strand cut, ATP-hydrolyzing) complex (cellular component, GO:0009330)
- top6B (Type 2 DNA topoisomerase 6 subunit B): part of, IDA PMID:18334211; part of, IDA PMID:7961685; part of, IDA PMID:11485995
- top6A (Type 2 DNA topoisomerase 6 subunit A): part of, IDA PMID:18334211; part of, IDA PMID:7961685; part of, IDA PMID:11485995

DNA-directed RNA polymerase complex (cellular component, GO:0000428)
- rpo2 (DNA-directed RNA polymerase subunit Rpo2): part of, IDA PMID:19419240; part of, IDA PMID:21265742; part of, IDA PMID:22848102
- rpo5 (DNA-directed RNA polymerase subunit Rpo5): part of, IDA PMID:19419240; part of, IDA PMID:21265742; part of, IDA PMID:22848102
- rpo1C (DNA-directed RNA polymerase subunit Rpo1C): part of, IDA PMID:19419240; part of, IDA PMID:21265742; part of, IDA PMID:22848102
- rpo6 (DNA-directed RNA polymerase subunit Rpo6): part of, IDA PMID:19419240; part of, IDA PMID:21265742; part of, IDA PMID:22848102
- rpo10 (DNA-directed RNA polymerase subunit Rpo10): part of, IDA PMID:19419240; part of, IDA PMID:21265742; part of, IDA PMID:22848102
- rpo3 (DNA-directed RNA polymerase subunit Rpo3): part of, IDA PMID:19419240; part of, IDA PMID:21265742; part of, IDA PMID:22848102
- rpo7 (DNA-directed RNA polymerase subunit Rpo7): part of, IDA PMID:19419240; part of, IDA PMID:21265742; part of, IDA PMID:22848102
- rpo12 (DNA-directed RNA polymerase subunit Rpo12): part of, IDA PMID:19419240; part of, IDA PMID:21265742; part of, IDA PMID:22848102
- rpo8 (DNA-directed RNA polymerase subunit Rpo8): part of, IDA PMID:19419240; part of, IDA PMID:21265742; part of, IDA PMID:22848102
- rpo11 (DNA-directed RNA polymerase subunit Rpo11): part of, IDA PMID:19419240; part of, IDA PMID:21265742; part of, IDA PMID:22848102
- rpo13 (DNA-directed RNA polymerase subunit Rpo13): part of, IDA PMID:19419240; part of, IDA PMID:21265742; part of, IDA PMID:22848102
- rpo4 (DNA-directed RNA polymerase subunit Rpo4): part of, IDA PMID:19419240; part of, IDA PMID:21265742; part of, IDA PMID:22848102
- rpo1N (DNA-directed RNA polymerase subunit Rpo1N): part of, IDA PMID:19419240; part of, IDA PMID:21265742; part of, IDA PMID:22848102

archaeal-type flagellum (cellular component, GO:0097589)
- flaB2 (Flagellin FlaB2): located in, EXP PMID:8550530

cytoplasm (cellular component, GO:0005737)
- ssh7b (DNA-binding protein 7b): located in, EXP PMID:27853299
- thsC (Chaperonin subunit gamma): located in, ISS
- rpo2: located in, EXP PMID:22848102
- rpo5: located in, EXP PMID:22848102
- rpo1C: located in, EXP PMID:22848102
- ssh7a (DNA-binding protein 7a): located in, EXP PMID:27853299
- rpo6: located in, EXP PMID:22848102
- rpo10: located in, EXP PMID:22848102
- rpo3: located in, EXP PMID:22848102
- rpo12: located in, EXP PMID:22848102
- rpo8: located in, EXP PMID:22848102
- rpo11: located in, EXP PMID:22848102
- rpo13: located in, EXP PMID:22848102
- rpo4: located in, EXP PMID:22848102
- thsA (Chaperonin subunit alpha): located in, ISS
- rpo1N: located in, EXP PMID:22848102

5'-3' RNA polymerase activity (molecular function, GO:0034062)
- rpo13: enables, ISS

CCA tRNA nucleotidyltransferase activity (molecular function, GO:0004810)
- cca (CCA-adding enzyme): enables, EXP PMID:8809016

CCACCA tRNA nucleotidyltransferase activity (molecular function, GO:0160016)
- cca: enables, IDA PMID:22076379

DNA ligase (ATP) activity (molecular function, GO:0003910)
- lig (DNA ligase): enables, EXP PMID:12486455

DNA topoisomerase type II (double strand cut, ATP-hydrolyzing) activity (molecular function, GO:0003918)
- top6B: contributes to, IDA PMID:11485995; contributes to, IDA PMID:7961685; enables, EXP PMID:16920739
- top6A: contributes to, IDA PMID:11485995; contributes to, IDA PMID:7961685

FMN binding (molecular function, GO:0010181)
- fni (Isopentenyl-diphosphate delta-isomerase): enables, IDA PMID:22158896

NADPH binding (molecular function, GO:0070402)
- fni: enables, IDA PMID:22158896

RNA polymerase binding (molecular function, GO:0070063)
- rpo13: enables, EXP PMID:22848102

identical protein binding (molecular function, GO:0042802)
- top6B: enables, IPI with UniProtKB:O05207 PMID:15939019; enables, IPI with UniProtKB:O05207 PMID:17603498

isopentenyl-diphosphate delta-isomerase activity (molecular function, GO:0004452)
- fni: enables, IDA PMID:22158896

magnesium ion binding (molecular function, GO:0000287)
- fni: enables, IDA PMID:22158896

protein binding (molecular function, GO:0005515)
- top6B: enables, IPI with UniProtKB:O05208 PMID:17603498; enables, IPI with UniProtKB:O05208 PMID:18334211
- top6A: enables, IPI with UniProtKB:O05207 PMID:17603498; enables, IPI with UniProtKB:O05207 PMID:18334211

reverse gyrase activity (molecular function, GO:0160097)
- rgy (Reverse gyrase): enables, IDA PMID:8106509; enables, IDA PMID:15190074; enables, IDA PMID:15673717

DNA topological change (biological process, GO:0006265)
- rgy: involved in, IDA PMID:8106509; involved in, IDA PMID:15190074; involved in, IDA PMID:15673717

tRNA surveillance (biological process, GO:0106354)
- cca: involved in, IDA PMID:22076379
